Organism: Macaca mulatta
Source: Gene Ontology annotations
Aspect: biological process
Evidence codes: IEA electronic annotation

Genes annotated directly: involved in, IEA (5):
PARP1, PARP15, PARP2, TNKS, TNKS2

GO term: protein poly-ADP-ribosylation
The transfer of multiple ADP-ribose residues from NAD to a protein amino acid, forming a poly(ADP-ribose) chain.
Identifier: GO:0070212
Synonyms: addition of poly-ADP-ribose to protein; poly(ADP-ribose) addition to protein; protein amino acid poly-ADP-ribosylation; protein poly(ADP-ribose) synthesis
Parent terms: is a post-translational protein modification
